Cyclic nucleotide-gated channel beta-3 (CNGB3)
Therapeutic Target Database, clinical trial target

Gene: CNGB3
Synonyms: Cyclic nucleotidegated channel beta3; Cyclic nucleotidegated cation channel modulatory subunit; Cyclic nucleotidegated cation channel beta3; Cyclic nucleotide-gated cation channel modulatory subunit; Cyclic nucleotide-gated cation channel beta-3; Cone photoreceptor cGMPgated channel subunit beta; Cone photoreceptor cGMP-gated channel subunit beta; CNG channel beta3; CNG channel beta-3
Function: Visual signal transduction is mediated by a G-protein coupled cascade using cGMP as second messenger. This protein can be activated by cGMP which leads to an opening of the cation channel and thereby causing a depolarization of rod photoreceptors. Induced a flickering channel gating, weakened the outward rectification in the presence of extracellular calcium, increased sensitivity for L-cis diltiazem and enhanced the cAMP efficiency of the channel when coexpressed with CNGA3 (By similarity). Essential for the generation of light-evoked electrical responses in the red-, green- and blue sensitive cones.

Drugs by highest clinical status
Phase 1/2: AAV-CNGB3; ACHM-CNGB3
Investigative: L-(cis)-diltiazem (blocker (channel blocker))
